Organism: Homo sapiens
Source: ChEA3 tissue library, muscle
Content: genes co-expressed with the factor in samples of this tissue

Co-expressed genes (300):
SLC35E3, CA5A, FAM221A, KIR3DX1, ZNF793, SLC27A5, ZBTB8B, SSTR2, MTO1, RP11-111M22.2, NPFFR1, KIF6, RP11-307A17.2, SPN, HYKK, CCDC30, C2orf81, ZNF506, ZNF26, SLFN12L, OR7D2, LRRC57, ZNF713, MCF2L2, NOPCHAP1,
IKZF3, HELB, TMEM192, RASEF, PPP5D1P, NIBAN3, RPAP2, ATP9B, CYP3A5, GSTO2, CCDC125, CHST12, CATSPERG, C12orf76, SLC14A2, PDE6A, SACK1F, HLA-DQA1, TCF23, CYB5R5, CAPS, FAM228B, HCAR1, OLA1P3, C4BPB,
TSLIG3C, RPS6KA5, ACBD7, ZNF445, RP11-169L17.3, KLRD1, INO80C, PLPP2, TSPAN10, FRK, C15orf40, RP11-10O17.1, ITK, FSIP2, TMEM236, FAM241A, SPATA6L, ZC3H12D, MTRFR, RP11-455G16.1, AC008072.1, ZNF493, FRRS1L, RP11-124L9.2, PLEKHD1,
WDPCP, ZNF101, TPH2, CRYBB2P1, GLB1L3, CTCFL, EFCAB3, KIAA1328, RILPL2, NCMAP, RP5-1000K24.2, ZNF527, BORCS8, KYNU, LINC02898, ADGRF1, ATXN3, ERVW-1, ZNF562, ZNF347, PARP15, GALR1, ZKSCAN3, CDKL5, WHAMMP3,
ADAMTSL3, AC073065.3, RDH16, NANOG, FAM227A, LCLAT1, AKR1B15, ZNF519, ZNF471, ZNF670-ZNF695, RP11-74M13.4, AL023806.1, MARVELD3, ORC4, GYG2P1, CTD-2554C21.2, STK33, INTU, KPNA5, NWD1, UGT1A1, CYP4F8, C12orf60, TOGARAM2, SH2D3A,
SCART1, RP11-536C10.3, SLC26A8, PEX26, FGF13, CATSPER2, ZSCAN30, PCDHA4, ADH4, TEX9, SULT1B1, CFAP69, ASB3, UNC80, MRPS17P1, TCAF2, CCDC122, TMEM212, HTRA4, ALG11, ZNF429, RP11-47I22.4, ZNF891, RP11-44F14.1, CYB5R4,
C4orf36, LRRC74B, KIAA2012, CEP43, DISP2, FAM47E, SFXN2, CLN5, ZDHHC15, ZNF382, CFAP221, MOBP, EYS, OPHN1, MACROD2, IYD, GFI1B, MIPOL1, ODF2L, CLN3, METTL21A, ZC3H11D, KLHL6, ASTN2, SFT2D2,
POU5F2, YWHAQP5, WHAMMP2, RP1-76C18.1, SHC4, IDO2, DPY19L2P2, SLC22A25, RP11-386I23.1, HSD17B2, ZNF200, WTIP, KLF8, ACSM2A, SLC19A4P, NANOGP1, ANXA13, SLC37A2, POU2AF1, SIGLEC8, FOXL2NB, ABHD12B, ADAM32, EPPIN, SPIB,
BLOC1S6, B4GALNT2, SZT2, LY9, IGFL4, PAAF1, SLC6A20, SPP2, MYO15A, PGBD2, FBXO48, SPEF2, CFAP54, FTO, FBXO15, ANKLE1, NXNL2, ANKRD36BP2, MAB21L3, FCRL5, BCAS4, SIGLEC10, POTEC, RBM28, WDR93,
REL, HTN1, GRM6, LRRTM4, GOLGA8R, ZNF788P, ARHGAP15, WDR31, ZNF674, RP11-308D16.2, COL28A1, MTCO1P25, HTN3, TMEM45A, XRCC2, TBC1D8B, CCL22, PATE4, HERC2P8, SCLY, RP11-153M7.3, PLA2G4D, GNRHR2, REDIC1, TMC2,
ZBTB25, UPB1, CCDC169, RNFT2, PDE12, CCR4, GLIPR1L2, ZNF665, HERC2P5, SPIRE2, CA5B, MYT1L, SULT1C5P, DNAAF1, CASP10, APOL4, SRD5A1, KCTD19, RP11-153I24.5, NOS2P3, WNT9B, RAD51D, TESPA1, RNF125, CDC20B,
MORC4, DELEC1, MED9, C2orf92, KCNV1, CCDC144A, SCIN, IARS2P1, LYPD5, L2HGDH, GABPB2, CYSLTR1, BCL2L14, CCDC148, PRDM7, RP11-749H20.3, SHPRH, NPAP1, RP11-646I6.3, ZNF480, GOLGA6L22, GPR82, TRAPPC3L, NME7, DLEU1

Transcription factor: HINFP (histone H4 transcription factor)
